Gene list: NCIH1694
Species: Homo sapiens
Database: Harmonizome dataset CCLE Cell Line Gene CNV Profiles
Description: disease: carcinoma; classic small cell lung cancer (lung primary) (Cell Line Ontology, CLO_0008013)
Set type: cell line
Association: gene-cell line associations by copy number variation of gene across cell lines
Measurement: copy number variation by microarray

High copy number (787):
SLAMF1, PPIEL, NCSTN, C1orf198, ASTN1, CD84, SLAMF6, ATF6, DISC1, MACF1, TSNAX, SNRPD2P2, SUMO1P3, PBX1, SNORA55, MIR4677, COPA, VANGL2, PABPC4, MIR488, SDCCAG8, LINC00582, LOC339529, AKT3, TSNAX-DISC1,
PDIA6, ATP6V1C2, TAF1B, KLF11, MIR4261, RRM2, CYS1, NOL10, MAP2, UNC80, MIR4429, BMP8A, GRASLND, SILC1, CMPK2, RSAD2, RNF144A, LOC100506274, YWHAQ, NT5C1B, NT5C1B-RDH14, RDH14, LINC01249, KCNF1, CIMIP5,
SLC66A3, FLJ33534, SNORA80B, ODC1, GRHL1, HEYL, NT5C1A, HPCAL4, LINC01304, LOC645949, MYT1L-AS1, E2F6, LINC00570, ROCK2, KLHL29, LINC00299, IAH1, ITGB1BP1, ADAM17, CPSF3, FAM30A, KIF26A, RD3L, MIR203B, ASPG,
ATP5MJ, MIR203A, TDRD9, PPP1R13B-DT, BEGAIN, WDR25, SLC25A47, WARS1, SLC25A29, DEGS2, EVL, MIR345, YY1, HHIPL1, SETD3, CCDC85C, CCNK, ZNF839, MIR4757, OSR1, BMP8B, OXCT2, SOX11, LOC400940, LINC00487,
MSGN1, KCNS3, RHOB, MFSD2A, PPIE, CYP46A1, TMEM18, LINC01115, ALKAL2, ACP1, SH3YL1, RAD51AP2, SMC6, VSNL1, ARHGEF2, SSR2, UBQLN4, ADI1, RNASEH1, TRAPPC12, RNASEH1-DT, RPS7, COLEC11, PXDN, ALLC,
ACOT6, MIR4505, ZNF410, ENTPD5, PNMA1, ACOT4, FAM161B, DNAL1, EML1, TRMT61A, CKB, BAG5, ZFYVE21, LINC00605, AMN, TNFAIP2, XRCC3, COA8, KLC1, EXOC3L4, EIF5, SNORA28, MIR3125, PPP1R13B, PTGR2,
ANKRD9, MIR4309, CINP, TECPR2, RCOR1, CDC42BPB, MIR4709, ISCA2, NPC2, TRAF3, PROX2, FCF1, AREL1, DLST, RPS6KL1, SYNDIG1L, VRTN, LINC00221, ANKRD30BP2, ABCD4, VSX2, LTBP2, PGF, EIF2B2, ZC2HC1C,
MLH3, MOK, WDR20, SEL1L, SNORA79, GTF2A1, TTC9, ADAM20, ADAM20P1, MED6, ADAM21, MAP3K9, SYNJ2BP, COX16, ADAM21P1, TPO, SYNJ2BP-COX16, SLC8A3, SMOC1, LINC01550, MYT1L, RIOX1, NEK9, TRIT1, MYCL,
ASAP2, ADAM6, ID2, KIDINS220, LINC00523, DLK1, MEG8, SNORD113-1, SNORD113-2, MIR2392, SNORD114-31, SNORD114-30, MIR329-1, MIR337, MIR323A, MIR1197, MIR1193, MIR379, MIR127, SNORD114-9, SNORD114-3, SNORD114-2, SNORD114-22, SNORD114-23, SNORD114-21,
SNORD114-8, MIR654, MIR136, MIR329-2, SNORD113-4, SNORD113-9, MIR1185-1, MIR376B, MIR376C, SNORD113-6, SNORD113-7, MIR431, MIR432, MIR665, MIR433, MIR758, RTL1, MIR543, MIR487B, SNORD113-5, MIR376A1, MIR376A2, SNORD114-26, SNORD114-20, SNORD114-19,
SNORD114-12, SNORD114-18, SNORD114-13, MIR300, MIR889, MIR411, SNORD114-10, SNORD114-17, SNORD114-14, SNORD114-16, SNORD114-15, MIR539, MIR493, MIR495, MIR299, SNORD114-7, SNORD114-1, SNORD114-5, SNORD114-4, SNORD114-24, SNORD114-27, MIR380, SNORD114-6, SNORD114-28, MIR494,
SNORD114-25, MIR381, SNORD114-11, SNORD114-29, MIR1185-2, MIR770, MEG3, MIR485, MIR496, MIR656, MIR412, MIR655, MIR323B, MIR369, MEG9, MIR154, MIR382, MIR541, MIR409, MIR668, MIR410, MIR377, MIR134, MIR487A, LINC02914,
CRIP2, CRIP1, TEDC1, CDCA4, CLBA1, NUDT14, AHNAK2, PLD4, ERG28, APOB, TTC32, LINC00954, LDAH, GDF7, YWHAEP7, GEN1, HPCAL1, SYNE3, SNHG10, SCARNA13, GLRX5, TCL1B, TCL1A, TCL6, ERMN,
GSKIP, PAPOLA, VRK1, AK7, ATG2B, TUNAR, BDKRB2, C14orf132, BDKRB1, DICER1, MIR3173, COX8C, GSC, DICER1-AS1, LYSET, MOAP1, GON7, UBR7, BTBD7, CHGA, GOLGA5, NDUFB1, LGMN, ATXN3, CPSF2,
ITPK1-AS1, SERPINA13P, SERPINA4, SERPINA3, SERPINA5, PRIMA1, SERPINA11, SERPINA6, SERPINA1, PPP4R4, SERPINA10, IFI27L2, IFI27, IFI27L1, CCDC197, FAM181A, FAM181A-AS1, OTUB2, DDX24, ASB2, CEP128, HSP90AA1, SERPINA12, ALDH6A1, BBOF1,
SERPINA9, DIO2, DIO2-AS1, MIR4262, NTSR2, GREB1, TRIB2, MARK3, FAM110C, MIDEAS, YLPM1, ACYP1, DIO3, DIO3OS, MIR1247, TMEM121, LINC00239, LRATD1, STON2, BTBD6, PPP2R5C, ESRRB, LRRC74A, ANGEL1, VASH1,
PACS2, MTA1, BRF1, FOS, LINC01220, TMED10, RIN3, MBOAT2, GLDC, MIR4710, VESTAR, INF2, AKT1, ADSS1, SIVA1, ZBTB42, CEP170B, GPR132, JAG2, TGFB3, GPATCH2L, IFT43, SNORD56B, LOC145474, SLIRP-OT1,
SLIRP, ALKBH1, FOXN3-AS2, FOXN3-AS1, ADCK1, PCNX1, FLVCR2, BATF, TTLL5, HS1BP3, LAPTM4A, KRT34, SDC1, CYTIP, NUMB, GALNT5, JDP2, CLMN, ITPK1, ZDHHC22, CIPC, IRF2BPL, SLC24A4, C14orf180, TMEM179,
ACOT2, PUM2, MATN3, FOXN3, GPR65, HISLA, SPATA7, KCNK10, KRTAP19-1, KRTAP19-4, KRTAP19-3, KRTAP19-5, KRTAP19-2, KRTAP13-3, KRTAP15-1, KRTAP13-4, KRTAP13-1, KRTAP13-2, KRTAP27-1, MIR4327, KRTAP23-1, KRTAP26-1, KRTAP25-1, CLDN8, LINC00307,
KRTAP24-1, GRIK1-AS1, KRTAP19-8, MIR155, LINC00515, LINC00158, MIR155HG, ATP5PF, JAM2, GABPA, LOC339622, LOC100506474, CLDN17, SNTG2, CATSPERB, TRIP11, GSTZ1, NOXRED1, TMED8, VIPAS39, ISM2, AHSA1, TC2N, FBLN5, ZFYVE1,
DCAF4, RBM25, TCP10L, PAPLN, SAMD15, EFCAB11, KRTAP20-1, KRTAP11-1, KRTAP6-1, KRTAP6-2, KRTAP21-1, KRTAP20-4, KRTAP22-1, KRTAP22-2, KRTAP21-2, KRTAP21-3, KRTAP6-3, KRTAP19-7, KRTAP20-2, KRTAP20-3, KRTAP19-6, KRTAP8-1, KRTAP7-1, LINC00113, LINC00314,
ADAMTS5, MIR4759, ADAMTS1, LINC00161, POMT2, MIR1260A, NGB, TMEM63C, TEX22, TTC8, NRXN3, SIPA1L1, TMPRSS15, GALC, LINC00159, CELA3B, MRAP, MIS18A, URB1, SNORA80A, URB1-DT, EVA1C, SCAF4, SOD1, APP,
LPIN1, LINC01148, TDP1, LINC00317, MRPL39, ZC3H14, PPP4R3A, MIR99A, MIRLET7C, SPTLC2, PSEN1, DPF3, FLRT2, GPR68, CCDC88C, DYNC1H1, RPS6KA5, DGLUCY, SNORA11B, EML5, LINC00189, BACH1, HEMK2, MAP3K7CL, USP16,
CCT8, LTN1, RWDD2B, CHODL, SNW1, PSMC1, NRDE2, LINC00642, TUBGCP6, TIAM1, UNC79, EIPR1, LOC100129345, KCNK13, LINC00308, PTPN21, COQ6, CYYR1, C21orf91-OT1, LINC03147, C21orf91, D21S2088E, NUTM2A-AS1, LINC00226, TSHR,
GRIK1-AS2, GRIK1, RGS6, SSR1, SNRNP48, DSP, SELENOO, CYRIA, MIR125B2, LINC01549, LINC00320, BMP6, TXNDC5, TRABD, PANX2, ANKRD20A11P, CALM1, SCARNA27, EEF1E1, BLOC1S5, EEF1E1-BLOC1S5, PIP5K1P1, BLOC1S5-TXNDC5, LY86-AS1, CXADR,
BTG3, LIPI, HSPA13, ABCC13, RREB1, SAMSN1-AS1, SAMSN1, LOC388813, TTC7B, MIR99AHG, LY86, NBAS, ELK2AP, RIOK1, NRIP1, MOV10L1, MLC1, RBM11, NCAM2, DDX1, WDR35, IL17REL, HUNK, POTED, LINC01548,
PAXBP1-AS1, EPCIP, CFAP298, EPCIP-AS1, COX4I1, MIR1910, CLMB, GINS2, GSE1, CAGE1, CFAP36, PPP4R3B, LINC00160, LINC01426, OLIG2, OLIG1, LINC00310, CLIC6, DONSON, EMC8, SYNJ1, PAXBP1, IL10RB-DT, IFNAR2, ARHGEF5,
BCL11B, IFNGR2, RUNX1-IT1, SMIM11, KCNE2, RCAN1, CRYZL1, SLC5A3, LINC00649, MRPS6, GART, SON, SGCZ, IFNAR1, ATP5PO, MSMO1, MIR578, GK3, NOS1AP, TMEM50B, KCNE1, MIR802, DNAJC28, MIR3156-3, ITSN1,
LOC100505795, B3GALT5, SH2D2A, INSRR, NTRK1, PEAR1, ETS2, DYRK1A, SETD4, CBR1, KANSL1-AS1, KLHL2, KRT16P2, RUNX1, LCA5L, SH3BGR, VPS26C, DSCR9, CRABP2, METTL25B, MRPL24, ISG20L2, HDGF, PRCC, CPE,
PIGP, RIPPLY3, IL10RB, PSMG1, GET1, GPATCH4, NAXE, TTC24, HAPLN2, BRWD1-AS1, TFPI, KCNJ6, IQGAP3, TSACC, PMF1, BGLAP, PMF1-BGLAP, PAQR6, CCT3, VHLL, GLMP, TMEM79, SMG5, MYCNOS, MYCN,
CBR3, SIM2, CHAF1B, MEF2D, BRWD1, HMGN1, NES, BCAN, B3GALT5-AS1, MIR9-1, MIR9-1HG, HLCS, RHBG, CBR3-AS1, SEMA4A, SLC25A44, LINC00114, MORC3, CLDN14, LAMTOR2, RAB25, KANSL1, MEX3A, KCNJ15, DSCR10,
AGT, DSCR4, MIR921, FAM78B, COG2, LMNA, DOP1B, DSCR8, TTC3, ZMYM5, LOC100133286, LINC00298

Low copy number (1343):
VWA2, CHRM5, CACNA1E, AVEN, FCGR2A, FRMD4B, HSPA6, GRIK2, CDK14, WDR75, ACACA, LIPC, TRPC6, ADAMTS8, PFKFB2, YOD1, CD55, C4BPA, C4BPB, C1orf116, CYP4X1, CR2, SRBD1, WHAMMP1, AGBL1,
SH3RF2, ADGRG2, LINC00923, GREM1, SCG5, ARHGAP11A, MIR4747, UHRF1, MIR3122, DTL, ATF3, PLIN3, GARIN4, MIR7-3, MIR7-3HG, PACC1, SNORA16B, PPP2R5A, TICAM1, NENF, INTS7, TAFA1, CTSLP2, MUC15, FGD5-AS1,
MRPS25, MIR4270, METTL6, SH3BP5-AS1, COL6A4P1, CAPN7, ANKRD28, MTARC1, TMCO5B, MIR610, KIF18A, MIR211, MTMR10, FAN1, LOC283710, EPM2AIP1, DCLK3, PDCD6IP, SUSD5, UBP1, MIR128-2, CCDC174, OXSM, LINC00692, NGLY1,
GPD1L, EIF1B, ARRDC5, PTPRS, TOP2B, MIR4442, MIR3941, PLEKHA1, ARMS2, NSMCE4A, HERC2P9, ATE1, SPMIP5, PNLIP, PNLIPRP1, PNLIPRP2, PNLIPRP3, CCDC172, VAX1, MIR3663, EMC7, PGBD4, NANOS1, TIAL1, FAM204A,
PRLHR, BAG3, INPP5F, MIR4682, MCMBP, SNORA19, EMX2, EMX2OS, PDZD8, EIF3A, SGO1-AS1, LSM3, SGO1, TIMP4, PJA2, XKR3, LOC100289656, NR2C2, COLQ, HACL1, EAF1, RBSN, HERC2P7, GOLGA8EP, MIR885,
NSMCE3, WHAMMP3, GRIP2, GOLGA8IP, LRRC3B, FGD5, NR1D2, LINC00691, KLF13, LINC00624, VENTXP7, TMPPE, FBXL2, CCK, MIR2110, TDRD1, ADRB1, MIR4483, PLEKHS1, DCLRE1A, NHLRC2, CASP7, PWAR1, SNORD115-1, SNORD115-2,
SNORD116-8, SNORD116-5, SNORD116-7, SNORD116-2, SNORD116-6, SNORD116-25, SNORD116-27, SNORD116-21, SNORD116-10, SNORD116-12, SNORD116-24, SNORD116-26, SNORD116-22, SNORD116-23, SNORD116-28, SNHG14, SNORD116-4, SNORD116-1, SNORD116-20, SNORD116-19, SNORD116-18, SNORD116-11, SNORD116-13, SNORD116-15, SNORD116-14,
SNORD116-17, SNORD116-16, SNORD64, SNORD107, SNORD108, PWARSN, PWAR5, SNORD116-9, SNORD116-3, SNURF, SNORD115-3, NPAP1, FAM194C, ZNF860, DYNC1LI1, CMTM6, SLC22A13, EOMES, SNORA6, SNORA62, RPSA, C10orf88, OXSR1, FAM24A, FAM24B,
LOC399815, DMBT1L1, CSRNP1, WDR48, MOBP, XIRP1, GORASP1, CCR8, RPL14, ZNF620, ZNF621, ZNF619, STARD4-AS1, MKRN2OS, HIGD1A, TSEN2, SLC25A38, MKRN2, CYP8B1, KRABD1, BTBD16, ENO4, HSPA12A, ENTPD3, IKZF5,
PSTK, XPC, PRDX3, ACVR2B-AS1, CFAP299, ACVR2B, SEC23IP, RAB11FIP2, PP2D1, SATB1, CMC1, TACC2, RPL32, SNORA7A, TMEM40, TAMM41, HDAC11, BTD, CHCHD4, SH3BP5, BRK1, FANCD2OS, LOC401052, CIDECP1, EMC3,
FANCD2, BRPF1, OGG1, CAMK1, TADA3, ARPC4, CPNE9, CIDEC, PRRT3-AS1, CRELD1, JAGN1, PRRT3, IL17RE, VHL, WHAMMP2, CAV3, TESC, GHRLOS, GHRL, LINC00852, NIPA1, TUBGCP5, POMGNT2, THRB-AS1, MIR4792,
TRANK1, APRG1, HERC2P10, SNRK-AS1, STT3B, SNRK, CCR4, NEK10, CRTAP, NKIRAS1, RPL15, HABP2, SNORD116-29, TJP1, CNOT10, SNORD115-47, SNORD115-42, SNORD115-45, SNORD115-44, SNORD115-41, SNORD115-23, SNORD115-22, SNORD115-25, SNORD115-24, SNORD115-26,
SNORD115-28, SNORD115-40, SNORD115-48, SNORD115-37, SNORD115-33, SNORD115-30, PWAR4, SNORD115-34, SNORD115-35, SNORD115-38, SNORD115-39, SNORD115-31, SNORD115-32, AZI2, MYD88, CMTM8, CUZD1, FAM24B-CUZD1, C10orf120, TTC21A, PLCD1, VILL, MIR26A1, SS18L2, ZBTB47,
NKTR, ACKR2, KLHL40, CCDC13-AS1, CCDC13, ZNF662, BUB3, HMX2, TRUB1, FHIP2A, SHTN1, KCNK18, SFXN4, MIR4681, DENND10, CACUL1, RAB5A, MIR4791, HERC2P2, MLH1, KAT2B, NFIB, ZNF28, NUP210, GABRA5,
OSBPL10-AS1, FGD5P1, LHFPL4, RPUSD3, IL17RC, MTMR14, METTL15, UTY, OAT, GPR26, ABRAXAS2, RAD18, TEX36-AS1, STAC, SSUH2, FLJ37035, TEX36, MMP21, LOC283038, EDRF1, UROS, MIR4484, BCCIP, HRH1, SEC13,
SLC6A1-AS1, LINC00606, MIR4295, SLC18A2, XCR1, UBE2E1, ABHD5, CXCR6, KLF6, GOLGA4, TCAIM, ZNF445, EXOSC7, CDCP1, CLEC3B, ZNF35, ZNF660, ZNF197, KIAA1143, ZNF501, ZNF502, ZKSCAN7, TMEM158, HEPHL1, VSTM5,
MED17, IZUMO1R, CCR9, LZTFL1, EFHB, NRAP, SNORD115-27, TRIM71, ACAA1, DLEC1, CX3CR1, NTN1, LOC283683, EIF1B-AS1, SCN11A, SCN10A, LYZL4, SEC22C, WDR11, GFRA1, ENTPD3-AS1, KCNH8, NAALAD2, CHORDC1, LOC339862,
EXOG, MIR4492, UPK2, RPL23AP64, WDR11-DT, GASK1A, FOXR1, JRKL, CCDC82, CAND2, ACADSB, LINC00620, SDK1, LRRFIP2, ANO3, MIR1260B, WNT7A, TPRXL, ARPC4-TTLL3, TTLL3, SNORA8, SNORA1, SNORA32, SNORA18, MIR1304,
SNORA40, TAF1D, SCARNA9, SNORA25, SNORD6, SNORD5, MIR3136, LINC00312, NKX1-2, ZRANB1, EEF1AKMT2, FAM53B, CHST15, MKRN3, MIR4508, NDN, THUMPD3-AS1, SETD5, DHX32, TATDN2, SNORD115-20, SLC4A7, PIWIL4, CCR1, ANKRD49,
MRE11, MIR4296, MIR138-1, MIR564, TMEM42, LARS2-AS1, TGM4, LIMD1, LIMD1-AS1, KIF15, FAM76B, CEP57, GPR83, SLC6A20, PANX1, SACM1L, PWRN1, PCDHA11, UBE3A, KDM4D, CWC15, KDM4E, SRSF8, VPS11, HMBS,
H2AX, C2CD2L, DPAGT1, MROH9, HYOU1, ARCN1, SLC37A4, MIR3656, TRAPPC4, RPS25, DDX6, TMF1, CENATAC, HHATL, TMEM43, HMX3, LINC00929, PTH1R, BKGD, PRSS42P, ERBB2, OTUD7A, ARPP21, ALS2CL, PRSS50,
LOC100132146, PDCD6IPP2, GOLGA6L7, PRSS46P, MIR4490, CEP295, UBA3, ARL6IP5, SLC36A4, OXTR, MAGEL2, THUMPD3, SLC6A1, NIPA2, SNORD115-14, SNORD115-16, SNORD115-17, SNORD115-21, SNORD115-18, SNORD115-19, SNORD115-15, SNORD115-13, C11orf97, CCR3, CCR2,
CCR5, CCRL2, LRRC2, CRIPTO, TOPAZ1, ZDHHC3, LMOD3, NLRX1, ABCG4, NHERF4, HINFP, TTC36, CCDC186, TMEM25, AMOTL1, NRADDP, CCDC12, TREH, PHLDB1, CXCR5, BCL9L, FCGR3A, PROK2, GPR27, LINC00693,
SLC6A6, MYL3, FGFR2, PRDM1, HSPA7, FCGR2C, TMIE, MIR4715, LOC100505912, MTNR1B, CLRN3, CPXM2, INSYN2A, MPZL2, CD3E, CD3D, UBE4A, CD3G, ATP5MG, LOC100131626, NBEAL2, RTP3, NPS, JRKL-AS1, DRC12,
TCF7L2, IFT46, ZCWPW2, ZNF511, TUBGCP2, SPRN, CALY, MIR3944, FUOM, PRAP1, ECHS1, KIF9, MIR4297, CTAGE7P, GLRX3, AFAP1L2, LINC00870, CAMP, MIR4443, CDC25A, SPINK8, NME6, TREX1, ZNF589, CCDC51,
PLXNB1, TMA7, ATRIP, PHACTR1, FCGR3B, XG, APEH, MST1, CDHR4, RNF123, AMIGO3, GMPPB, INKA1, MIR5193, UBA7, MST1R, MON1A, CAMKV, FOXI2, MKI67, RBM15B, MANF, MIR100, MIRLET7A2, MTMR2,
THY1, C1QTNF5, RNF26, MFRP, USP2-AS1, USP2, MPZL3, SCN4B, MCAM, TRAIP, GPR62, RRP9, PCBP4, ACY1, ABHD14A, PARP3, ABHD14B, RPL29, ADAMTS3, LINC01168, ABHD14A-ACY1, IQCF5, IQCF1, IQCF2, NKX6-2,
FUT4, VTI1A, ANO10, TRIM49C, LARS2, PTPN23, KLHL18, SLC22A14, CSPG5, SESN3, CMTM7, BSN-DT, BSN, LINC02870, PWWP2B, PCDHA10, ADAM8, SCART1, LINC00696, POC1A, EBF3, C10orf143, SCN2B, SETD2, PWRN2,
XYLB, RGS10, MIR4493, BSX, LOC341056, HSPA8, CRTAM, CLMP, FXYD6, MIR4793, IP6K2, UCN2, SHISA5, MIRLET7G, ALAS1, TWF2, TLR9, PPM1M, LINC01164, BNIP3, PPP2R2D, IL10RA, MYRIP, WNT5A, SNORD115-4,
BACE1-AS, BACE1, CEP164, UBTFL1, SHQ1, RNF214, STIMATE-MUSTN1, STIMATE, MUSTN1, ADGRA3, RAF1, MIR378C, PLCB1, RBM5-AS1, RBM5, NAA80, HYAL3, IFRD2, IP6K1, GNAI2, LSMEM2, SEMA3B, DALRD3, WDR6, MIR425,
NDUFAF3, MIR191, IMPDH2, P4HTM, LMCD1, HERC2, CLASP2, GRM2, IQCF6, IQCF4P, IQCF3, PPARG, DCAF1, UBE2E2, SLC25A20, SLC6A11, PRKAR2A, FANK1, POU1F1, CHMP2B, MIR4795, ATP2B2, MIR1284, GOLGA8S, THRB,
LRRC27, ADGRA1, LTF, CBL, HTRA1, ELP6, RAD54L2, HTR1F, ZNF654, C3orf38, PCDHA8, PCDHA9, ACTR8, SELENOK, PCDHA2, PCDHA3, PCDHA1, PCDHA6, PCDHA7, PCDHA4, PCDHA5, DEUP1, KIF9-AS1, LHPP, EOGT,
VIPR1, SMCO4, ABLIM1, ENDOD1, OR8D4, OR6X1, OR4D5, OR6T1, MIR1226, FXYD2, FXYD6-FXYD2, MIR711, COL7A1, UQCRC1, FBXW12, OR10S1, JHY, TMEM89, SLC26A6, CELSR3, VWA5A, OR8G2P, TMEM225, CEP126, ANGPTL5,
MIR3938, CFAP300, BLID, MIR125B1, LRTM1, SNORD19, SNORD69, SNORD19B, NEK4, SPCS1, TMEM123, MGAM, MSANTD4, SNORD115-6, BHLHE40, MMP8, MMP1, MMP10, MMP27, APBA2, MMP20, MMP3, WTAPP1, OR6M1, GXYLT2,
SLC38A3, GNAT1, SEMA3F, C11orf87, FAT3, ZMYND10, NPRL2, CYB561D2, TMEM115, TUSC2, HYAL2, RASSF1, LOC100132078, LOC643923, VGLL4, ALKBH8, QARS, CIMIP7, KMT2A, SLN, PTPRE, LRRN1, PCSK7, TAGLN, LOC100652768,
DUSP7, AASDHPPT, CHRNA7, ARIH2OS, JAML, ARIH2, VGLL3, CTNNB1, CYFIP1, LOC157273, TRIM29, NICN1, OAF, AMT, TCTA, SNRPN, GPX1, IHO1, SLC35F2, SNORD115-43, SNORD115-29, SNORD115-36, SNORD115-11, TLCD5, ESRG,
IL17RB, RFT1, MIR4491, CGGBP1, ERC2-IT1, ARHGAP11B, DAG1, GADL1, EIF4E3, CASP12, CASP4, GOLGA8T, OR10G4, OR10G9, DENND6A, TASOR, APOA4, ARHGEF3-AS1, ASB14, ARF4, LOC649133, ACAT1, POGLUT3, ZNF202, DHX30,
OR8B2, OR8B3, OR8B8, PDHB, OR8D2, OR8G5, OR8G1, APPL1, OR8B4, OR10G7, OR10G8, KCTD6, OR8D1, ITIH4, ACOX2, RPP14, PFKFB4, FAM107A, MIR135A1, GLYCTK, CNTN4-AS2, FYRD1, PANX3, SIAE, OR8B12,
OR8A1, CACNA2D3-AS1, ITIH1, GLT8D1, GNL3, SEMA3G, TNNC1, SYN2, NT5DC2, UQCC5, NISCH, BIRC2, STAB1, BIRC3, MIR4790, MIR4787, PRKCD, C3orf18, HEMK1, EDEM1, BHLHE40-AS1, SNORD115-7, CARD16, TBCEL, SIDT2,
MMP12, DDI1, TRNT1, HYAL1, FDX1, ARHGAP20, RBM6, RDX, POU2F3, ELMOD1, USP19, CCDC71, LAMB2, LAMB2P1, KLHDC8B, QRICH1, SMARCC1, SNTN, LAYN, MIR34C, MIR34B, HOATZ, TEX264, VENTX, MIR202,
KNDC1, UTF1, DCP1A, HEPN1, HEPACAM, KBTBD3, SPA17, CISH, SC5D, DPYSL4, C3orf62, MIR4271, FYCO1, ESAM, NRGN, VSIG2, POU2AF2, COLCA1, POU2AF1, PSMD6, PSMD6-AS2, PRICKLE2-AS3, PRICKLE2-AS2, LINC00994, PRICKLE2-AS1,
MIR4272, PAOX, ROBO4, POU2AF3, MIR5688, MIR100HG, SIK3-IT1, APOA5, PDE12, APOC3, ZPR1, HPRT1, SLMAP, CARD17P, CARD18, CASP1, ATM, CASC2, CUL5, NPAT, PXK, NCKIPSD, WDR82, DNASE1L3, DDX10,
ARL8B, MMP13, DCUN1D5, MMP7, EBLN2, TEX12, IL18, PIH1D2, NKAPD1, CRBN, CRYAB, FDXACB1, DLAT, C11orf52, DIXDC1, HSPB2-C11orf52, HSPB2, ZC3H12C, RYBP, C10orf90, CCDC15, LOC100288637, MIR3920, EGOT, MAPKAPK3,
ARHGAP42, GLB1, USP4, MSANTD2, TRPM1, BTG4, ROBO3, CHDH, NECTIN1, MGMT, C3orf49, THOC7, ALG9, PPP2R1B, PRICKLE2, ITGA9, SCN5A, FAM3D, HESX1, C11orf65, BUD13, APOA1, DNAH12, CASP5, ABHD6,
ITIH3, PLPP4, DNAH1, MIR4693, NCOA7, PAFAH1B2, BCO2, PLET1, ATRNL1, SDHD, TIMM8B, TMPRSS13, PTS, TMEM218, CFAP68, GRM8, FMN1, TUSC3, LOC643733, LINC00900, MITF, TECTA, KBTBD8, IL5RA, PPP4R2,
RARB, F13A1, YAP1, SIK2, CFAP20DC, SPATA12, RAB39A, GRIA4, ANKK1, NCAM1-AS1, FEZ1, TMPRSS5, ATP10A, BAP1, TKT, GRAMD1B, CEP15, FEZF2, EXPH5, CACNA2D2, PBRM1, SNORD115-8, MIR4301, PHF7, CLDN25,
CADM2-AS2, LINC02249, TMPRSS4, SYNPR-AS1, GRK5, HYLS1, PUS3, PATE4, STT3A, ACRV1, PATE1, PATE2, CHEK1, PATE3, TTC12, PTPRG-AS1, CADM1, MAP4, NXPE2, MIR3167, KIRREL3-AS3, IL17RD, RHOA, JAKMIP3, STK32C,
HTR3A, ZW10, USP28, TGFBR2, OCA2, DDX25, RPUSD4, SIRAL1, SRPRA, FOXRED1, EI24, MAML2, FLNB, MAGI1-AS1, PDZRN3, SRGAP3, FRG2B, SETMAR, SIK3, GSEC, HTR3B, GABRG3, REXO2, CA5B, INE2,
ZRSR2, TXLNG, RBBP7, LINC00698, SCML1, CDON, TIRAP, LOC100128714, FBLN2, ST3GAL4, NXPE4, SUMF1, CCDC66, ADAMTS9-AS2, NNMT, KIRREL3-AS2, SLC37A2, LINC01203, FANCB, GEMIN8, MOSPD2, INPP5A, GUCY1A2, DCPS, ARHGEF12,
BMX, CA5BP1, AP1S2, S100G, MIR548AX, ZBTB44, ST14, ATXN7, CHRFAM7A, NFRKB, APLP2, TMEM45B, PRDM10-DT, SLC25A26, C11orf71, PRDM10, ATXN3L, GS1-600G8.3, FAM9C, TRAPPC2, RAB9A, EGFL6, NXPE1, RBM7, ZBTB16,
SENCR, CLTRN, ACE2, KCNJ1, SYAP1, GRPR, MIR4768, RAI2, DOCK3, UBASH3B, DRD2, TMSB4X, TCEANC, OFD1, GLRA2, SYNPR, FLI1, PSD2, PDGFD, TLR7, PIGA, VEGFD, ASB11, KCNJ5-AS1, REPS2,
NHS, ARHGAP8, FCGR2B, NCAM1, OSBPL10, ARHGAP32, CFAP46, TCERG1L, LMCD1-AS1, SORL1, NBPF11, SMIM35, KCNJ5, CTPS2, PHKA2-AS1, PHKA2, HCCS, CXorf58, SAT1, EIF1AX, RPS6KA3, SCARNA9L, MIR23C, MAP7D2, PDHA1,
BARX2, SNORD115-5, SNORD115-9, SNORD115-12, ADAMTS15, GABRB3, MSL3, DDX53, FOXP1, PGBD2, AMELX, PRDX4, APOO, PTCHD1, CBLL2, YY2, MBTPS2, SMPX, PHEX-AS1, KLHL34, CNKSR2, LOC729609, IRAK2, SNORD115-10, DSCAML1,
KDM4B, GPM6B, TAFA4, RS1, CDKL5, CTBP2, IQSEC1, TRAK1, DYNC2H1, PHEX, SMS, BCLAF3, SPATA19, SNORD109A, SNORD109B, SNX19, PGR, GRID2
